COX20
Saccharomyces cerevisiae, YeastEnrichr library PPI Hubs BioGRID 2018

Set type: interaction partners of the named gene

Genes (243):
AAP1, ABF2, ACO1, ACO2, ADH3, AIM24, AIM25, ALD4, ALD5, APE2, ARF1, ARG5, ARG8, ATP1, ATP11, ATP15, ATP16, ATP17, ATP2, ATP20, ATP25, ATP3, ATP5, ATP7, BAT1,
BAT2, BI2, BI3, BI4, CBK1, CDC42, CDC60, CIR2, CIT1, CMD1, COA3, COB, COQ2, COX1, COX15, COX18, COX2, COX3, COX5B, CQD2, CYC1, CYM1, CYT2, DED1, DIC1,
ECM10, EHT1, EMI1, EPO1, ERG26, ETR1, FAA1, FIS1, FMP30, FMP33, FMP52, FUM1, GLE2, GRX5, HEM15, HEM25, HSP60, HSP78, HTA1, HTA2, HTB1, HTB2, HTZ1, IAI11, IDH1,
IDH2, IDP1, IDP2, IDP3, ILV1, ILV2, ILV3, ILV6, IME1, IMG2, IMP2, ISD11, KAR2, KGD1, KGD2, LAT1, LPD1, LSP1, LYS12, MAS1, MAS2, MBA1, MCR1, MDH1, MDJ1,
MDJ2, MDL1, MDL2, MDM30, MGE1, MGM1, MGR2, MHR1, MIC10, MIC60, MIS1, MLP1, MNP1, MOB2, MPC2, MPC3, MRP1, MRP21, MRP51, MRPL17, MRPL22, MRPL27, MRPL28, MRPL3, MRPL32,
MRPL33, MRPL35, MRPL38, MRPL39, MRPL4, MRPL40, MRPL51, MRPS12, MRPS17, MRPS8, MRS3, MRS4, MRX20, MRX21, MRX3, MRX4, MRX9, MSS2, MTM1, MYO1, NAT2, NCE102, NFS1, NIC96, NIF3,
NUP100, NUP116, NUP57, OLA1, ORT1, OXA1, PDA1, PDB1, PDH1, PDX1, PET117, PET54, PET8, PFK1, PIL1, PIM1, PMA1, PMA2, PNT1, POR1, PRX1, PSD1, PUF3, QCR6, RCR1,
RHO1, RIM1, RPL12A, RPL12B, RPL23A, RPL23B, RPL38, RPL40A, RPL40B, RPS14A, RPS14B, RPS15, RPS18A, RPS18B, RPS19A, RPS19B, RPS24A, RPS24B, RPS27A, RPS27B, RPS31, RSP5, RTN1, RVS161, RVS167,
SCO1, SCO2, SHM1, SNF5, SOM1, SPT5, SRO9, SSA1, SSA2, SSC1, SSQ1, STE23, TAZ1, TDH1, TDH2, TDH3, TEF1, TEF2, TGL2, TIM11, TIM21, TIM22, TIM23, TIM44, TOM20,
TOM6, TRX3, TUF1, UBI4, VAR1, VMA13, WHI3, YBL029C-A, YCP4, YIL108W, YKR070W, YLH47, YMC1, YMC2, YME2, YML6, YNL208W, YOP1
